Organism: Homo sapiens
Source: PathWhiz, Enrichment Map gene sets

Genes (47):
- ATP1A1 (ATPase Na+/K+ transporting subunit alpha 1)
- PRKAR1A (protein kinase cAMP-dependent type I regulatory subunit alpha)
- SLC8A1 (solute carrier family 8 member A1)
- ATP1B1 (ATPase Na+/K+ transporting subunit beta 1)
- KCNQ1 (potassium voltage-gated channel subfamily Q member 1)
- ATP1B2 (ATPase Na+/K+ transporting subunit beta 2)
- KCND3 (potassium voltage-gated channel subfamily D member 3)
- ATP2A2 (ATPase sarcoplasmic/endoplasmic reticulum Ca2+ transporting 2)
- CACNB1 (calcium voltage-gated channel auxiliary subunit beta 1)
- KCNE1 (potassium voltage-gated channel subfamily E regulatory subunit 1)
- ATP1B4 (ATPase Na+/K+ transporting family member beta 4)
- SNTB1 (syntrophin beta 1)
- CACNA2D2 (calcium voltage-gated channel auxiliary subunit alpha2delta 2)
- PLN (phospholamban)
- DLG1 (discs large MAGUK scaffold protein 1)
- ATP1B3 (ATPase Na+/K+ transporting subunit beta 3)
- KCNE2 (potassium voltage-gated channel subfamily E regulatory subunit 2)
- CHRM2 (cholinergic receptor muscarinic 2)
- SCN5A (sodium voltage-gated channel alpha subunit 5)
- ALG10B (ALG10 alpha-1,2-glucosyltransferase B)
- TPM2 (tropomyosin 2)
- ATP1A3 (ATPase Na+/K+ transporting subunit alpha 3)
- KCNA5 (potassium voltage-gated channel subfamily A member 5)
- KCNJ2 (potassium inwardly rectifying channel subfamily J member 2)
- KCNJ4 (potassium inwardly rectifying channel subfamily J member 4)
- PRKACA (protein kinase cAMP-activated catalytic subunit alpha)
- KCNJ11 (potassium inwardly rectifying channel subfamily J member 11)
- ADRB1 (adrenoceptor beta 1)
- HCN4 (hyperpolarization activated cyclic nucleotide gated potassium channel 4)
- SNTB2 (syntrophin beta 2)
- KCNH2 (potassium voltage-gated channel subfamily H member 2)
- CACNA1C (calcium voltage-gated channel subunit alpha1 C)
- KCNIP2 (potassium voltage-gated channel interacting protein 2)
- ATP1A4 (ATPase Na+/K+ transporting subunit alpha 4)
- KCNJ3 (potassium inwardly rectifying channel subfamily J member 3)
- KCNK1 (potassium two pore domain channel subfamily K member 1)
- CACNA1H (calcium voltage-gated channel subunit alpha1 H)
- SNTA1 (syntrophin alpha 1)
- CACNA1G (calcium voltage-gated channel subunit alpha1 G)
- RYR2 (ryanodine receptor 2)
- ABCC9 (ATP binding cassette subfamily C member 9)
- KCNJ8 (potassium inwardly rectifying channel subfamily J member 8)
- TPM1 (tropomyosin 1)
- ATP1A2 (ATPase Na+/K+ transporting subunit alpha 2)
- FXYD2 (FXYD domain containing ion transport regulator 2)
- ABCC8 (ATP binding cassette subfamily C member 8)
- KCNJ5 (potassium inwardly rectifying channel subfamily J member 5)

Pathway: Metipranolol Action Pathway
Identifier: PW000644
